SOX12 (SRY-box transcription factor 12)
Homo sapiens, ChEA3 tissue library, lung

Content: genes co-expressed with the factor in samples of this tissue

Co-expressed genes (300):
REPIN1, SCAF1, U2AF2, ZNF865, PTMS, MEGF8, FBXL19, SLC4A2, CNOT3, RABL6, ZNF768, AKT1S1, TRAF7, SPINDOC, ZBTB12, CARM1, G6PD, FZD2, CENPB, MGAT5B, CIZ1, ZCCHC3, PELP1, TKT, NELFB,
HNRNPUL2-BSCL2, PCNX3, TSSK5P, TRIM28, NLGN2, DBNDD1, FAM131C, MAFG, ZNF777, MAZ, MGAT4B, ZNF787, BCL9L, NAT14, BCAN, TMEM250, SSRP1, YWHAG, ASPNAT, SCRIB, AHCY, GJD3, AP1S1, ANKRD13B, PTPA,
ZNF598, CLUH, LARP1, ATXN2L, ISOC2, MEN1, NR2F6, NR0B1, LASP1, QSOX2, SMARCD1, GSK3A, IRAK1, LRFN4, ANKRD52, MTA1, KLC2, CBX8, ZNF488, RAI1, USP22, PIK3R2, ENTR1, MYPOP, PYCR1,
ZC3H18, ACTN4, FSCN1, PRPF19, RAB15, HNRNPL, CTDNEP1, KLF16, TRIM16, PANX2, COASY, LLGL1, GANAB, WNT7B, PRR12, MAGEA6, UCHL1, SETD1A, UBQLN4, DHX33, GIT1, KIF3C, RCCD1, STRN4, PHKA1,
MLST8, CDC25B, CTXN1, DYNC2I2, USP5, DDX54, PPP1R14B, AP2A1, UBALD1, SLC2A4RG, ZMYND19, CBX2, SENP3, VPS37D, PRMT1, CDR2L, RCC1L, TRIM16L, TRMT61A, FBL, CAD, PLCD3, GPC1, MAP3K10, UBFD1,
HCFC1, OR1F1, WIZ, SLC7A5, GPRIN1, RAC3, RP5-878I13.2, LONP1, EIF5A, SLC27A4, KIAA1549, ATIC, TAF6, MRPL12, RNF40, POLRMT, IER5L, FMC1-LUC7L2, SMYD5, C8orf82, DLST, PAK4, MAST2, NACC1, SIX5,
NONO, KHSRP, ADISSP, PPP6R1, TLE1, MDH2, ERF, BOP1, PPP2R1A, PLCB3, ATAD3A, FSCN2, SAMD1, SNRNP200, PSAT1, DNAAF5, TWNK, PTBP1, FIZ1, SAE1, INHBB, PFN2, ABTB2, UCK2, PRR22,
SNRPA, IQSEC2, HDGF, SLC25A10, SLC35F3, EPOP, KDELR1, WDR5, PCGF2, SLC33A2, AIFM2, PLK1, RAVER1, ZNF282, AGRN, FOXK2, ECI1, KEAP1, RPUSD1, SRXN1, TRAP1, JPT2, PFKP, SEZ6L2, GCN1,
AP3D1, BTBD2, NIPSNAP1, AARS1, CCAR2, SMPD4, CELSR3, SCARB1, DAG1, TCF3, PES1, CHERP, CLPTM1, TTYH3, FOXRED2, ZFPM1, TMEM184B, SLC16A13, RNF26, KCTD15, MAGEA3, GIPC1, HNRNPUL1, EMD, FAM234A,
ZNF48, NSMF, CCDC86, CHPF, TARBP2, HSF1, YKT6, AIFM1, SYMPK, LMNB2, SARS2, CDC42BPB, RP4-740C4.5, ANKS6, SLC1A5, NME4, TMEM201, AGAP1, URM1, HSD17B1P1, NT5DC2, FGD1, ARHGAP39, TNNT1, FOXM1,
GRIN2D, SAMD4B, TOR4A, LRRC20, PPM1G, PTDSS2, RAB35, KRT80, RBM42, FBXO41, NOB1, ENTREP3, CDK16, ALYREF, GLI4, OCRL, PRAG1, POLD1, SACK1G, INA, HCN2, ZMYM3, TYMS, PRPF8, ZSWIM9,
ZNF512B, PKM, DVL2, SART1, METTL13, SHMT2, CERS1, SLC25A22, MISP, MLF2, ULK1, ESRRA, ZNF628, PPP5C, CAPN15, CCT7, ATXN7L3, MBOAT7, RRS1, SNX12, ABCB6, CDCA5, UBE2O, SLC5A6, PPP2R2C
